# lateral mesoderm morphogenesis

Organism: Danio rerio
Source: FishEnrichr library Phenotype GeneRIF Predicted zscore
Set type: genes predicted for the term from their co-expression with genes already linked to it

Genes (106):
- acvr1l (activin A receptor, type 1 like)
- akap12b (A-kinase anchoring protein 12b)
- apela (apelin receptor early endogenous ligand)
- aplnrb (apelin receptor b)
- arf5 (ADP-ribosylation factor 5)
- asb11 (ankyrin repeat and SOCS box containing 11)
- aurka (aurora kinase A)
- bmp2b (bone morphogenetic protein 2b)
- bmp7a (bone morphogenetic protein 7a)
- bms1 (BMS1 ribosome biogenesis factor)
- ccnd1 (cyclin D1)
- cdc25b (cell division cycle 25B)
- cdc6 (cell division cycle 6 homolog (S. cerevisiae))
- cdh1 (cadherin 1, type 1, E-cadherin (epithelial))
- cdk2 (cyclin dependent kinase 2)
- cdt1 (chromatin licensing and DNA replication factor 1)
- cfdp1 (chromatin remodeling protein CFDP1)
- chrd (chordin)
- cnot8 (CCR4-NOT transcription complex, subunit 8)
- crabp2b (cellular retinoic acid binding protein 2, b)
- ctcf (CCCTC-binding factor (zinc finger protein))
- ctnna1 (catenin alpha 1)
- cyp11a1.1 (cytochrome P450 family 11 subfamily A member 1, tandem duplicate 1)
- cyp26a1 (cytochrome P450 family 26 subfamily A member 1)
- ddx39ab (DExD-box helicase 39Ab)
- desi2 (desumoylating isopeptidase 2)
- dkc1 (dyskerin pseudouridine synthase 1)
- dtl (denticleless E3 ubiquitin protein ligase adapter)
- dvl2 (dishevelled segment polarity protein 2)
- efnb2b (ephrin B2b)
- elavl1a (ELAV like RNA binding protein 1a)
- elovl7b (ELOVL fatty acid elongase 7b)
- esco2 (establishment of sister chromatid cohesion N-acetyltransferase 2)
- etv4 (ETS variant transcription factor 4)
- ezh2 (enhancer of zeste 2 polycomb repressive complex 2 subunit)
- fbl (fibrillarin rRNA 2'-O-methyltransferase)
- fgf3 (fibroblast growth factor 3)
- foxa3 (forkhead box A3)
- foxi1 (forkhead box i1)
- ftr82 (finTRIM family, member 82)
- fzd7b (frizzled class receptor 7b)
- gata5 (GATA binding protein 5)
- gata6 (GATA binding protein 6)
- grhl3 (grainyhead like transcription factor 3)
- gsc (goosecoid)
- gspt1l (G1 to S phase transition 1, like)
- has2 (hyaluronan synthase 2)
- hcfc1a (host cell factor C1a)
- hdac1 (histone deacetylase 1)
- her1 (hairy-related 1)
- her5 (hairy-related 5)
- her7 (hairy and enhancer of split related-7)
- id1 (inhibitor of DNA binding 1, HLH protein)
- irx7 (iroquois homeobox 7)
- itga5 (integrin subunit alpha 5)
- klf17 (KLF transcription factor 17)
- lft1 (lefty1)
- lft2 (lefty2)
- metap2b (methionyl aminopeptidase 2b)
- msna (moesin a)
- mtrex (Mtr4 exosome RNA helicase)
- mych (myelocytomatosis oncogene homolog)
- nanog (nanog homeobox)
- ncapd2 (non-SMC condensin I complex, subunit D2)
- ncaph (non-SMC condensin I complex, subunit H)
- noto (notochord homeobox)
- nucleolin (nucleolin multifunctional protein)
- pak4 (p21 protein (Cdc42/Rac)-activated kinase 4)
- pard6gb (par-6 family cell polarity regulator gamma b)
- pnn (pinin, desmosome associated protein)
- pou5f3 (POU domain, class 5, transcription factor 3)
- prmt6 (protein arginine methyltransferase 6)
- pwp2h (PWP2 small subunit processome component)
- rac1a (Rac family small GTPase 1a)
- racgap1 (Rac GTPase activating protein 1)
- rad21a (RAD21 cohesin complex component a)
- rarab (retinoic acid receptor, alpha b)
- rbmx (RNA binding motif protein X-linked)
- ror2 (receptor tyrosine kinase-like orphan receptor 2)
- rrm2 (ribonucleotide reductase M2 polypeptide)
- ruvbl2 (RuvB-like AAA ATPase 2)
- sae1 (SUMO1 activating enzyme subunit 1)
- sall4 (spalt-like transcription factor 4)
- sass6 (SAS-6 centriolar assembly protein)
- sfrp1a (secreted frizzled-related protein 1a)
- slc43a1a (solute carrier family 43 member 1a)
- smad5 (SMAD family member 5)
- smarca4a (SWI/SNF related BAF chromatin remodeling complex subunit ATPase 4a)
- snai1a (snail family zinc finger 1a)
- snu13b (SNU13 homolog, small nuclear ribonucleoprotein b (U4/U6.U5))
- snw1 (SNW domain containing 1)
- sox11b (SRY-box transcription factor 11b)
- sox32 (SRY-box transcription factor 32)
- ssrp1a (structure specific recognition protein 1a)
- stm (starmaker)
- tbx16 (T-box transcription factor 16)
- tbxta (T-box transcription factor Ta)
- tdgf1 (teratocarcinoma-derived growth factor 1)
- tnpo2a (transportin 2a)
- uhrf1 (ubiquitin-like with PHD and ring finger domains 1)
- unga (uracil DNA glycosylase a)
- vangl2 (VANGL planar cell polarity protein 2)
- vgll4l (vestigial like 4 like)
- vox (ventral homeobox)
- vrtn (vertebrae development associated)
- wnt11 (wingless-type MMTV integration site family, member 11)
